# Bach2 (BTB and CNC homology, basic leucine zipper transcription factor 2) (part 2 of 5)

Organism: Mus musculus
Source: UniBind robust binding sites
Method: ChIP-seq peaks with a well-placed motif match, within 1000 bases of a transcription start site; from most of the collection's experiments

Genes with a site, most supported first, continued:
Rps6ka3, Ctps2, Ap1s2, Prps2, Hccs, Gm15246, Mrpl15, Lypla1, Gm37988, Atp6v1h, ENSMUSG00000102706, ENSMUSG00000097797, Rrs1, Vcpip1, Gm39590, Snhg6, Tcf24, ENSMUSG00000104025, Cspp1, Prex2, Slco5a1, Ncoa2, Tram1, Eya1, Sbspon,
4930444P10Rik, Rdh10, Rpl7, Stau2, Ube2w, Gm38342, Eloc, D030040B21Rik, Tmem70, Ly96, Ogfrl1, Smap1, Sdhaf4, ENSMUSG00000102495, Phf3, Bag2, Zfp451, Ptpn18, ENSMUSG00000100280, ENSMUSG00000101223, Amer3, ENSMUSG00000045815, Arhgef4, Smim39, Gm37127,
Fam168b, Hs6st1, Uggt1, Kansl3, Cnnm4, Cnnm3, Ankrd39, Actr1b, Tmem131, Unc50, Coa5, Cracdl, Eif5b, Txndc9, Lonrf2, Chst10, Npas2, Rpl31, Tbc1d8, Rnf149, Creg2, ENSMUSG00000097083, Map4k4, Il1r1, Il18rap,
Slc67a2, Gpr45, ENSMUSG00000041878, Fhl2, Nck2, Tpp2, Ercc5, Wdr75, Myo1b, Gls, Inpp1, Akap19, Asnsd1, Gm28551, Asdurf, Dnah7a, Stk17b, Pgap1, Ankrd44, Sf3b1, Coq10b, ENSMUSG00000103030, Mars2, Boll, Plcl1,
Satb2, 1700066M21Rik, 4930558J18Rik, Spats2l, Sgo2a, Clk1, Orc2, Gm15834, Gm25502, Tmem237, ENSMUSG00000097573, Fam117b, Ica1l, Wdr12, Cyp20a1, Raph1, Pard3b, Ino80d, Ino80dos, 1700039I01Rik, Fzd5, Rpe, Acadl, Lancl1, Bard1,
Atic, ENSMUSG00000094050, ENSMUSG00000093956, Tmem169, Pecr, Xrcc5, Rpl37a, Tns1, Rufy4, Arpc2, Aamp, Tmbim1, Gm37931, Ctdsp1, Ttll4, Cdk5r2, Mir375, Zfand2b, Glb1l, Stk16, Tuba4a, Dnpep, Asic4, Obsl1, Sgpp2,
Farsb, Acsl3, Utp14b, Ap1s3, Wdfy1, ENSMUSG00000104497, Serpine2, Irs1, Dner, Mir5126, Itm2c, Gm28100, Spata3, 2810459M11Rik, B3gnt7, Gm28626, Nucleolin, ENSMUSG00000073627, Pde6d, Cops7b, Dis3l2, Ecel1, Ngef, Gm19582, Usp40,
Dnajb3, Hjurp, Glrp1, Agap1, Cops8, Gm28199, Ramp1, Ube2f, Ilkap, Per2, Ift54, Twist2, Hdac4, Otos, Gpc1, Rnpepl1, 5033417F24Rik, Sned1, Pask, Ppp1r7, Hdlbp, Septin2, Sept2, Stk25, Gm28536,
Bok, Dtymk, Macir, Gm53038, Gin1, Ppip5k2, Pam, Relch, Pign, Zcchc2, Gm20753, Dsel, Tsn, Rnu4atac, ENSMUSG00000107722, Tfcp2l1, Gli2, Gm27184, Tmem185b, Epb41l5, Insig2, Gm37174, Ddx18, Actr3, Gm37772,
Tmem163, Ccnt2, 2900009J06Rik, Mcm6, Dars1, Cd55, ENSMUSG00000085526, Yod1, Dyrk3, Rassf5, Srgap2, Fam72a, Rab29, Slc45a3, Gm29103, Elk4, Slc60a1, Klhdc8a, Nuak2, Tmcc2, Dstyk, Nfasc, Pik3c2b, Ppp1r15b, Gm26616,
Etnk2, Cyb5r1, Adipor1, Klhl12, Gm37935, Rabif, Kdm5b, Syt2, Gm26783, Ppp1r12b, Lgr6, Ptpn7, ENSMUSG00000054412, Csrp1, Lad1, Ascl5, Gm15850, Gm37552, Gpr25, Gm4258, Gm28556, 2310009B15Rik, Gm37045, Aspm, Cdc73,
Glrx2, Rgs2, ENSMUSG00000100954, Swt1, Trmt1l, Edem3, 2810414N06Rik, 1700025G04Rik, Gm38238, Tsen15, Colgalt2, Rgl1, Arpc5, Smg7, Lamc2, ENSMUSG00000079138, Rnasel, Gm9530, Ier5, Stx6, BC034090, Qsox1, Cep350, ENSMUSG00000102833, Tor1aip1,
Fam163a, Tdrd5, ENSMUSG00000103705, Axdnd1, Soat1, Abl2, ENSMUSG00000049881, Rasal2, Cop1, Gm22357, Gm22489, Vamp4, Gorab, Scyl3, Mettl18, Firrm, Slc19a2, Sft2d2, Tiprl, Mpc2, Dcaf6, Pou2f1, Gm26665, ENSMUSG00000091393, Tada1,
Pogk, Gm37982, Tmco1, ENSMUSG00000095752, Mgst3, Nuf2, Gm6345, Nos1ap, Gm7299, Gm10522, Pcp4l1, Ndufs2, Ufc1, Dedd, Klhdc9, Usf1, Alyref2, ENSMUSG00000094668, ENSMUSG00000091993, Igsf8, Ifi204, Rgs7, Kmo, Opn3, Chml,
Exo1, Sdccag8, Cep170, Adss2, Kif26b, Tfb2m, Cnst, Sccpdh, Coq8a, Psen2, Gm31728, Stum, Parp1, Mixl1, Acbd3, Sde2, Tmem63a, Nvl, Cnih3, Gm37177, Fbxo28, Trp53bp2, ENSMUSG00000073482, Susd4, Mia3,
Dusp10, 1700056E22Rik, Hlx, Mtarc1, C130074G19Rik, Iars2, Gm37785, Slc30a10, Gm2061, Lyplal1, Tgfb2, Gm29491, D1Pas1, Gm37912, Smyd2, Rps6kc1, Vash2, Batf3, Nenf, Pacc1, Ppp2r5a, Ints7, Dtl, Lpgat1, Nek2,
Gm38037, 1700034H15Rik, Traf5, Gm26879, ENSMUSG00000094131, Hhat, ENSMUSG00000099208, Esr1, Fbxo5, Mtrf1l, Cnksr3, Lrp11, Pcmt1, Lats1, Katna1, Ppil4, Ginm1, Tab2, Gm30906, Rab32, Shprh, ENSMUSG00000097007, Epm2a, B230208H11Rik, Stx11,
Ltv1, Fuca2, Adat2, Pex3, Adgrg6, ENSMUSG00000111888, Heca, Abracl, Nhsl1, Arfgef3, Gm32926, Olig3, Il20ra, ENSMUSG00000110958, Slc35d3, Pex7, Map3k5, Mtfr2, Ahi1, Gm48189, E030030I06Rik, H60b, Tbpl1, LOC139637970, Moxd1,
Ccn2, Enpp1, Ptprk, Rnf146, Gm30698, Trmt11, Hint3, Hey2, Hddc2, Tpd52l1, Rwdd1, Gm48045, Calhm6, Dse, Tspyl1, Hdac2, Traf3ip2os1, Mfsd4b2, Slc16a10, Rpf2, Amd1, ENSMUSG00000038491, Mettl24, Wasf1, Cdc40,
Fig4, Ak9, Smpd2, Ppil6, Cep57l1, Sesn1, Nr2e1, Ostm1, ENSMUSG00000111293, Gm48671, Cd24a, Crybg1, Prdm1, Lilrb4a, Nus1, Cep85l, Gm47641, Mcm9, Man1a, Gm16998, Hsf2, 4930467K11Rik, Pkib, Sh3rf3, ENSMUSG00000055958,
Septin10, Sowahc, Anapc16, Ascc1, Spock2, Slc29a3, Unc5b, Sgpl1, Pald1, Eif4ebp2, Npffr1, Macroh2a2, Col13a1, Tspan15, Supv3l1, 4930507D05Rik, Vps26a, Kifbp, ENSMUSG00000105203, Ddx50, Stox1, Ccar1, Dna2, Rufy2, Sirt1,
ENSMUSG00000048185, Reep3, Gm32255, Zfp365, Rtkn2, Rhobtb1, A930033H14Rik, Ank3, Ccdc6, ENSMUSG00000037747, Ube2d1, Cisd1, Bcr, Specc1l, Snrpd3, Gucd1, Lrrc75b, Mif, Derl3, Smarcb1, Gm867, Pcnt, Mcm3ap, Ybey, Lss,
Col6a2, Pcbp3, Pofut2, Gm10941, Adarb1, Slx9, Pttg1ip, Lrrc3, Cfap410, Pfkl, Dnmt3l, Icosl, Gatd3a, Cstb, Pdxk, Plpp2, C2cd4c, Shc2, Gm47163, Cdc34, Bsg, Gm25794, Hcn2, Polrmt, Rnf126,
Palm, Med16, ENSMUSG00000095023, Arid3a, Wdr18, Grin3b, ENSMUSG00000095615, Cnn2, Arhgap45, Gpx4, Stk11, Cbarp, Atp5f1d, Pwwp3a, Gamt, Rps15, Adamtsl5, Plk5, Mbd3, Onecut3, Klf16, Btbd2, Mknk2, Mob3a, Izumo4,
Ap3d1, Sf3a2, Plekhj1, Timm13, Lmnb2, Thop1, Zbtb7a, Pias4, Eef2, Dapk3, ENSMUSG00000053603, Zfr2, Mrpl54, Pip5k1c, Cactin, Gipc3, Hmg20b, Dohh, Nfic, Ncln, S1pr4, Tle6, Gm10778, Zfp873, AU041133,
Gm4924, Hcfc2, Nfyb, 1700028I16Rik, Gm4799, Slc41a2, Ckap4, Tcp11l2, Ric8b, Pwp1, Rtcb, Bpifc, Fbxo7, ENSMUSG00000097692, ENSMUSG00000092686, Nup37, Parpbp, Dram1, Gnptab, Gas2l3, Scyl2, 1500026H17Rik, Anks1b, Gm5780, Slc25a3,
Cdk17, Mir1931, Gm17745, Amdhd1, Ccdc38, Snrpf, 4933408J17Rik, Usp44, Fgd6, Vezt, Gm49628, Gm18391, Nr2c1, Ndufa12, Tmcc3, Plxnc1, Eea1, Atp2b1, Galnt4, Dusp6, Cep290, Tmtc3, Ccdc59, Mettl25, Gm29685,
E2f7, Zdhhc17, Glipr1, Atxn7l3b, ENSMUSG00000097185, Tbc1d15, Tmem19, Zfc3h1, Lgr5, Gm31593, Rab3ip, ENSMUSG00000112627, Frs2, Cpm, Slc35e3, Rap1b, Saxo6, Gm47480, Cand1, Irak3, Llph, Wif1, Tbc1d30, Gm48435, Rassf3,
D930020B18Rik, Rxylt1, Mirlet7i, ENSMUSG00000112237, Usp15, ENSMUSG00000099088, Gm4129, Tafa2, Slc16a7, Lrig3, Ctdsp2, Tsfm, Mettl1, Eef1akmt3, Cdk4, B4galnt1, Arhgef25, Dctn2, Ddit3, ENSMUSG00000092384, LOC139637967, ENSMUSG00000040195, ENSMUSG00000087163, Naca, Baz2a,
Gls2, Timeless, Pan2, Ankrd52, ENSMUSG00000088393, Rnf41, Smarcc2, Mir8105, Rab5b, Dnajc14, Gdf11, Cd63, Gm18755, Drg1, Patz1, Rnf185, 8430429K09Rik, Selenom, Osbp2, Sec14l2, Rnf215, Sf3a1, Ccdc157, Tbc1d10a, Castor1,
Osm, Lif, Ascc2, Thoc5, Rasl10a, Ccdc117, Mrps24, Dbnl, Pgam2, Polm, Aebp1, Ykt6, Ogdh, Ppia, Snora9, Snhg15, Tbrg4, Tns3, Ikzf1, ENSMUSG00000085652, Fignl1, Egfr, Plek, Ppp3r1, Cep68,
Slc1a4, Aftph, Lgalsl, Gm12037, Peli1, Otx1, Ehbp1, Tmem17, ENSMUSG00000092626, Cct4, ENSMUSG00000085665, Xpo1, Ahsa2, 1700030C12Rik, Gm47279, Sanbr, Rel, ENSMUSG00000032985, Cfap36, Mtif2, Rtn4, Acyp2, Psme4, Asb3, Gpr75,
Erlec1, Stc2, Bod1, 4930524B15Rik, Nsg2, Mpg, Ubtd2, Efcab9, Fbxw11, Npm1, Ranbp17, Lsm11, Thg1l, Adam19, Nipal4, Cyfip2, Med7, Havcr2, Trim41, Or2v1, Mgat1, Flt4, Cnot6, Rnf130, Gm26542,
Maml1, Adamts2, ENSMUSG00000085564, Grm6, Clk4, Msantd5l, Phykpl, Hnrnpab, Nhp2, Rmnd5b, N4bp3, D930048N14Rik, Trappc2b, Sar1b, Jade2, Xtbd1, Cdkl3, ENSMUSG00000108218, Tcf7, Vdac1, Fstl4, Aff4, Uqcrq, Shroom1, Gm74490,
Gm12212, Kif3a, A430108G06Rik, Il4, Rad50, Irf1, Slc22a5, Slc22a21, Pdlim4, P4ha2, Acsl6, Fnip1, Lyrm7, Tnip1, Anxa6, Gm2a, Slc36a1, Glra1, Sap30l, 2010001A14Rik, Cnot8, Gemin5, Zfp692, Gm12258, H3f4,
Obscn, Iba57, Mrpl55, 2610507I01Rik, 2310033P09Rik, ENSMUSG00000072898, Arf1, Snap47, Jmjd4, Mprip, Pld6, Cops3, Nt5m, Srebf1, Gid4, Atpaf2, Drg2, Alkbh5, Llgl1, Flii, Mief2, Mir5100, Tmem11, Usp22, Aldh3a2,
Slc47a2, Mapk7, Epn2, Gm12273, Adora2b, Ncor1, Snord49b, Snord49a, 2410006H16Rik, Lrrc75a, Mmgt2, Tvp23b, Elac2, Usp43, ENSMUSG00000055134, Stx8, Cfap52, Gm12304, Ntn1, Myh10, Pfas, Borcs6, ENSMUSG00000072809, Snord118, Gm12306,
Vamp2, Per1, 9130213A22Rik, Gucy2e, Wrap53, Trp53, Atp1b2, Gm12309, Mir467f, Zbtb4, Nlgn2, Acap1, Neurl4, Gps2, Ybx2, Phf23, Bacc1, Pelp1, Arrb2, Mir7115, Cxcl16, Zmynd15, Psmb6, Pld2, ENSMUSG00000072768,
Mink1, Slc25a11, Rnf167, Camta2, Kif1c, Inca1, Zfp3, Rabep1, Rpain, Nup88, C1qbp, Derl2, Mis12, Nlrp1a, Nlrp1b, Smtnl2, Spns2, Ube2g1, Zzef1, Cyb5d2, Camkk1, 4732414G09Rik, Ncbp3, Tax1bp3, Emc6,
Ctns, Shpk, Ccdc92b, Cluh, Pafah1b1, Mnt, Hic1, Mir132, Mir212, Ovca2, Rtn4rl1, Rpa1, Smyd4, Mir22, Prpf8, Slc43a2, Pitpna, Ywhae, Rflnb, Tlcd3a, Nxn, Abr, Bhlha9, Nsrp1, Mir423,
Ssh2, Coro6, Git1, Abhd15, Sez6, Dhrs13, Dhrs13os, Flot2, Fam222b, Traf4, Bltp2, Spag5, Poldip2, Vma12, Ift20, Tnfaip1, Tmem97, Ccnq, Lyrm9, Nos2, Wsb1, Nf1, ENSMUSG00000070354, Evi2a, Mir193a,
Crlf3, Adap2, Rhbdl3, 5730455P16Rik, Cdk5r1, Myo1d, Lig3, Gm11423, Rffl, Nle1, ENSMUSG00000082726, Slfn10, Slfn3, ENSMUSG00000083161, Slfnlnc, Mmp28, Taf15, Heatr6, Ddx52, Tada2a, Aatf, Usp32, Ppm1d, Trim37, Gm11491,
Rad51c, Tex14, ENSMUSG00000098943, ENSMUSG00000105025, ENSMUSG00000098641, ENSMUSG00000104896, Supt4a, Tspoap1, Mks1, Dynll2, ENSMUSG00000018378, Akap1, Scpep1, Nog, ENSMUSG00000085798, Hlf, Tom1l1, Utp18, Mbtd1, Nme2, Tob1, Luc7l3, Ankrd40, Cacna1g, Rsad1,
Acsf2, Lrrc59, Xylt2, Gm11542, Ppp1r9b, Pdk2, Itga3, Dlx4, Ngfr, Igf2bp1, Gm29202, Snf8, Hoxb9, Hoxb8, Hoxb7, Hoxb5, Snx11, Cbx1, Nfe2l1, Sp6, Tbkbp1, Kpnb1, Arhgap23, Srcin1, Epop,
Psmb3, Pip4k2b, Mir8102, Stac2, Med1, Stard3, 1700003D09Rik, Pgap3, Erbb2, Mien1, Gm12352, Ikzf3, Zpbp2, Ormdl3, Msl1, Gm12359, Casc3, Wipf2, Igfbp4, Ccr7, Eif1, P3h4, Klhl10, Nt5c3b, Odad4,
Cnp, Hcrt, Stat5b, Cavin1, Mlx, Tubg2, Plekhh3, Ezh1, Ramp2, Coa3, Aarsd1, Rpl27, Vat1, ENSMUSG00000065944, Arl4d, Etv4, Tmem101, Lsm12, Hdac5, Mir8101, Atxn7l3, Ubtf, Slc25a39, Fam171a2, Gpatch8,
Fzd2, Meioc, Ccdc43, Adam11, Eftud2, Dnaaf19, Dcakd, Hexim1, Fmnl1, Spata32, Plekhm1, Wnt3, Nsf, Arf2, Mapt, ENSMUSG00000106014, Itgb3, Mettl2, Cyb561, Gm9910, Ace, Kcnh6, Limd2, ENSMUSG00000075480, Ddx42,
Ftsj3, Psmc5, Snord104, Gm22711, ENSMUSG00000105884, Pecam1, Milr1, Polg2, Ddx5, Kpna2, 1810010H24Rik, Bptf, Pitpnc1, Prkca, Gm11656, Axin2, Rgs9, Amz2, Fam20a, Abca5, Map2k6, ENSMUSG00000087259, Sstr2, Cdc42ep4, Rpl38,
Ttyh2, Cd300lb, Rab37, Nherf1, Nat9, Slc38a12, Grin2c, Fads6, Hid1, Sumo2, Nup85, Mif4gd, Grb2, Tsen54, Llgl2, Itgb4, Galk1, H3f3b, Unk, Unc13d, Trim47, Mrpl38, Galr2, Exoc7, Sphkos,
Ube2o, St6galnac2, Snhg20, ENSMUSG00000088529, Mir6516, Gm16045, Tmc8, Syngr2, Gm20708, Tha1, Pgs1, Usp36, Timp2, Cant1, Engase, Cbx2, Cbx4, Ccdc40, Tbc1d16, Gaa, Eif4a3, Nptx1, Gm11762, Rptor, Baiap2,
Gm11767, Aatk, Cep131, Tepsin, Ndufaf8, Faap100, Arhgdia, ENSMUSG00000102881, Pcyt2, Sirt7, Mir6936, Rac3, Dcxr, Dus1l, Ccdc57, Slc16a3, Cd7, Foxk2, Qtgal, Metrnl, Rab10, Kif3c, Asxl2, 1110002L01Rik, Dtnb,
Efr3b, Ncoa1, Itsn2, Gm3625, Pfn4, Fam228b, Klhl29, Ldah, ENSMUSG00000112694, Hs1bp3, Rhob, Pum2, Wdr35, Smc6, Gen1, Rad51ap2, Trib2, Ntsr2, Gm36495, Slc66a3, Kcnf1, Odc1, Hpcal1, Gm48398, 1700030C10Rik,
ENSMUSG00000069755, 3110053B16Rik, Asap2, Cpsf3, ENSMUSG00000062352, Iah1, Ywhaq, Gm4419, Cys1, Mboat2, 2900060N12Rik, Kidins220, ENSMUSG00000113774, Rnf144a, Mir6538, Rsad2, Cmpk2, Rps7, Trappc12, Slc26a4, Bcap29, Dus4l, Cog5, Prkar2b, Ccdc71l,
ENSMUSG00000112171, Sypl1, 4933406C10Rik, Polr1f, ENSMUSG00000113792, 9130015A21Rik, Bzw2, Ankmy2, Crppa, ENSMUSG00000091007, Arl4a, Arl4aos, Scin, Ifrd1, Gm7008, Mir1938, Nrcam, Stxbp6, G2e3, Strn3, Ap4s1, Hectd1, Heatr5a, Nubpl, 1700031P21Rik,
Egln3, Eapp, Nfkbia, Insm2, Prps1l3, Foxa1, Trappc6b, Pnn, Gm527, Klhl28, Togaram1, Prpf39, Fkbp3, Mis18bp1, Rps29, ENSMUSG00000099021, ENSMUSG00000105788, ENSMUSG00000106279, Nemf, Arf6, ENSMUSG00000052673, Sos2, Cdkl1, ENSMUSG00000020992, Atl1,
Map4k5, Sav1, Nin, Pygl, F730035M05Rik, Trim9, ENSMUSG00000112945, Frmd6, ENSMUSG00000113900, Arid4a, 3110056K07Rik, Gpr135, L3hypdh, Rtn1, Pcnx4, Dhrs7, Ppm1a, Six1, Six4, Trmt5, Slc38a6, Snapc1, Sgpp1, Syne2, Mthfd1,
Gm47525, Akap5, Zbtb25, Hspa2, 4930426I24Rik, Ppp1r36, Plekhg3, Mir5135, Rab15, Fntb, Tmem229b, Plekhh1, Vti1b, ENSMUSG00000112545, Actn1, Gm47766, Gm30025, Dcaf5, Exd2, Galnt16, ENSMUSG00000097801, Gm26796, Susd6, Gm47941, Srsf5,
ENSMUSG00000112880, Smoc1, Slc8a3, Ttc9, Map3k9, ENSMUSG00000113303, Pcnx1, Dpf3, Zfyve1, Numb, Acot3, Acot6, Zfp410, Gm47484, Fam161b, Coq6, Aldh6a1, Lin52, Syndig1l, Isca2, Npc2, Dlst, Rps6kl1, Eif2b2, Mlh3,
Tmed10, Gm47819, Fos, Ttll5, Erg28, Cipc, Zdhhc22, Gstz1, Pomt2, Ism2, Sptlc2, Gm8557, Slirp, ENSMUSG00000079036, Sel1l, Eml5, Foxn3, Gm26839, Gm47196, Efcab11, Tdp1, Gm10433, Gm48296, Calm1, Rps6ka5,
Gm48771, Ppp4r3a, D130020L05Rik, Tc2n, Fbln5, Atxn3, Cpsf2, Ndufb1, Rin3, Golga5, Chga, Ubr7, Gm20604, Gon7, Gm28051, Btbd7, Otub2, Ddx24, Gsc, ENSMUSG00000114826, Gm47650, Glrx5, ENSMUSG00000113722, D430019H16Rik, Vrk1,
Ccnk, Setd3, Hhipl1, ENSMUSG00000097847, Cyp46a1, Eml1, Yy1, Gm34220, Wars1, Wdr25, Begain, ENSMUSG00000113361, Mok, 4921507G05Rik, Zfp839, Ankrd9, Rcor1, Cdc42bpb, Ckb, Gm15996, Ppp1r13b, 5033406O09Rik, Kif26a, Siva1, Akt1,
Zbtb42, ENSMUSG00000103898, Cep170b, Clba1, Cdca4, ENSMUSG00000097476, 9230104M06Rik, Mta1, ENSMUSG00000095130, Ighv1-58, Ighv1-64, Vipr2, ENSMUSG00000093765, 2810429I04Rik, Gdi2, Tasor2, Net1, Gm35413, Larp4b, Zmynd11, Ryr2, Ero1b, Gng4, Mplkip, Cdk13,
Yae1d1, Gm48778, Vps41, Amph, Trim27, Zscan12, H2ac13, H2bc13, ENSMUSG00000105014, ENSMUSG00000105238, H1f5, H3c11, H2bc22, H2ac22, ENSMUSG00000106281, H4c18, Zfp184, Gm11280, Pom121l2, Prss16, Gm11292, H2bc12, H2ac12, H2bc11, H2ac11,
ENSMUSG00000105433, H4c8, Gm11335, H4c4, H1f4, H4c3, H2ac4, ENSMUSG00000106203, H4c1, Carmil1, Cmah, ENSMUSG00000084788, Ripor2, Gmnn, Mrs2, Dcdc2a, Mboat1, Uqcrfs1, Dusp22, Exoc2, ENSMUSG00000056257, A530084C06Rik, Gmds, ENSMUSG00000113965, D930007J09Rik,
Ripk1, Serpinb6a, Tubb2a, Psmg4, Slc22a23, Gm15908, Gm47150, Ssr1, Dsp, ENSMUSG00000103789, ENSMUSG00000114638, Eef1e1, Slc35b3, ENSMUSG00000096932, Pak1ip1, A730081D07Rik, Tmem14c, Mak, Elovl2, ENSMUSG00000085759, ENSMUSG00000100071, Tbc1d7, Nol7, Rnf182, Gm33195,
Atxn1, Rbm24, Nup153, Kif13a, Nhlrc1, Tpmt, Kdm1b, Dek, ENSMUSG00000114681, ENSMUSG00000097375, Ptpdc1, Ninj1, Card19, Susd3, Bicd2, Ippk, Cenpp, Nol8, Fbxw17, Spin1, Nxnl2, Shc3, Gm22806, Diras2, Auh,
Nfil3, Sptlc1, Gm2762, Drd1, Sfxn1, Gm48623, Thoc3, Simc1, 4833439L19Rik, Arl10, Faf2, Sncb, Nsd1, Rab24, Grk6, Dbn1, Ddx41, ENSMUSG00000114633, Tmed9, Caml, Txndc15, Pitx1, Macroh2a1, Neurog1, Cxcl14,
Fbxl21, Smad5, ENSMUSG00000098614, ENSMUSG00000098732, ENSMUSG00000098328, Gkap1, Kif27, Qng1, ENSMUSG00000114526, Naa35, Isca1, ENSMUSG00000089875, Gas1, Gm48488, ENSMUSG00000102282, Habp4, 1810034E14Rik, Ctsl, Cdk20, ENSMUSG00000113696, Slc71a2, ENSMUSG00000110393, Zfp708, Zfp748, 9430065F17Rik,
Fastkd3, Mtrr, Srd5a1, Nsun2, Ube2ql1, Med10, Ice1, Lpcat1, Clptm1l, Tert, Trip13, Brd9, Tppp, Gm15912, Cep72, Exoc3, Sdha, Ccdc127, Zfp825, Gm49763, Glrx, Rhobtb3, Gpr150, Lysmd3, Cetn3,
ENSMUSG00000097793, Cox7c, ENSMUSG00000089940, Tmem167, Xrcc4, Ssbp2, Rasgrf2, Ankrd34b, Serinc5, Mtx3, A630019I02Rik, Tent2, Scamp1, Ap3b1, Gm9776, Tbca, ENSMUSG00000113631, F2rl2, Sv2c, ENSMUSG00000100475, Poc5, Hmgcr, Gm48575, Fam169a, Plp2rt,
Hexb, Enc1, Ankra2, Utp15, Foxd1, ENSMUSG00000114282, Bdp1, Serf1, ENSMUSG00000097022, Smn1, Gtf2h2, Marveld2, Kdg4, Pik3r1, Srek1, Erbin, Rgs7bp, Dimt1, Kif2a, Gm31452, Depdc1b, ENSMUSG00000090358, Plk2, Gpbp1, Gm15288,
Mier3, Gm15287, Gm48876, Il6st, Mtrex, Dhx29, Ccno, Mcidas, Mir449c, Cdc20b, Arl15, Fst, Gm47040, Pelo, Gm10734, Emb, Gm17509, Mrps30, ENSMUSG00000097411, Nnt, ENSMUSG00000116207, Tmem267, 3110070M22Rik, Hmgcs1, Nim1k,
ENSMUSG00000114369, Zbtb35, Flnb, Rpp14, Pxk, Pdhb, Cfap20dc, 4930455B14Rik, Thoc7, Psmd6, Slc4a7, Thrb, Ube2e1, Gng2, Kcnk5, Ecd, Fam149b, Dnajc9, Chchd1, ENSMUSG00000097577, Zswim8, Vcl, Kat6b, Samd8, Comtd1,
A430057M04Rik, Lrmda, Polr3a, Gm32307, Mir3075, Ppif, Zcchc24, Anxa11, Slmap, Dennd6a, Arf4, ENSMUSG00000090861, Tasor, Ccdc66, Selenok, Il17rb, Chdh, Prkcd, Rft1, Stimate, Nek4, Glt8d1, Spcs1, Pbrm1, Gnl3,
Nt5dc2, Nisch, Bap1, Phf7, Capn7, Sh3bp5, Eaf1, Mettl6, Hacl1, Btd, Gm49387, Gm49309, Ogdhl, Ercc6, Vstm4, Gprin2, Syt15, Bmpr1a, Gm17110, Wapl, ENSMUSG00000115007, Nrg3, Txndc16, Gpr137c, Ero1a,
Psmc6, Styx, Gnpnat1, Cdkn3, Cnih1, Gm48933, Gmfb, Samd4, Gch1, Wdhd1, Socs4, Gm49150, Mapk1ip1l, ENSMUSG00000114977, Atg14, ENSMUSG00000021846, Tmem260, Parp2, Rpph1, Osgep, Apex1, Gm49342, Pnp, Ndrg2, Arhgef40,
Zfp219, Gm49086, Hnrnpc, Tox4, Rab2b, Gm26328, Trav10d, Trav16d-dv11, Dad1, Abhd4, Oxa1l, Mrpl52, Mmp14, Haus4, Ajuba, Mir686, Homez, Ppp1r3e, Slc22a17, Jph4, Dhrs4, Carmil3, Dcaf11, ENSMUSG00000053588, Emc9,
Rnf31, Psme2, Mdp1, Rabggta, Parp4, Pspc1, Zmym5, 2410022M11Rik, Gja3, Cryl1, Ift88, Il17d, Eef1akmt1, 1700039M10Rik, Lats2, Gm49361, Sap18, Mir3077, Ska3, Mrpl57, Zdhhc20, Micu2, ENSMUSG00000097303, Rcbtb1, Gm16301,
Shisa2, Nup58, Mipep, Mipepos, Tnfrsf19, ENSMUSG00000115627, Kpna3, Trim13, Dleu7, Rnaseh2b, Fam124a, Ints6, Ctsb, Fdft1, Fam167a, Xkr6, ENSMUSG00000087652, Sox7, Msra, Extl3, Fzd3, Zfp395, Gm48449, Scara3, Dpysl2,
Gm5464, Bnip3l, Ppp2r2a, ENSMUSG00000114621, Rhobtb2, 9930012K11Rik, Slc39a14, Polr3d, Mir320, Hr, Fhip2b, Xpo7, Rcbtb2, Med4, Esd, Lrch1, ENSMUSG00000089733, Zc3h13, Tpt1, Gm4285, Gtf2f2, Gpalpp1, Nufip1, Serp2, Gm30246,
Ccdc122, Lacc1, Enox1, Tnfsf11, Dgkh, Vwa8, Wbp4, Diaph3, Bora, Pibf1, Dis3, Klf5, Uchl3, Gm34643, Cln5, Slain1, ENSMUSG00000093192, Rbm26, Gm31072, 1700100I10Rik, Gpr180, Sox21, Sox21os1, Rap2a, Stk24,
Ubac2, ENSMUSG00000102112, Clybl, Zic2, 2610035F20Rik, ENSMUSG00000075465, Pcca, Ggact, 4930594M22Rik, Tmtc4, Selenop, Ghr, Rimoc1, Gm2093, ENSMUSG00000087221, Prkaa1, Ptger4, Rictor, Osmr, Wdr70, Cplane1, Nipbl, Dnajc21, Brix1, Rad1,
Amacr, Npr3, Sub1, Golph3, 1810049J17Rik, Basp1, Gm5468, Retreg1, Zfp622, Marchf11, Ank, Otulinl, Ankrd33b, Ropn1l, Gm49208, Mtdh, Laptm4b, Rida, Pop1, Nipal2, Vps13b, Mir599, Mir875, Cox6c, Rgs22,
Fbxo43, Rnf19a, Ankrd46, Zfp706, Gm26766, Gm16136, Ncald, Ubr5, Gm49312, Klf10, Atp6v1c1, Fzd6, ENSMUSG00000097875, Cthrc1, Slc25a32, Dcaf13, Lrp12, ENSMUSG00000097232, Eif3e, Sybu, Eif3h, Med30, Ext1, Sntb1, Tbc1d31,
9130401M01Rik, Zhx1, Gm29394, Ntaq1, Gm22488, Fbxo32, Gm15943, Fam91a1, Mtss1, Zfp572, Washc5, Nsmce2, Gm36677, Lratd2, Myc, Gm41336, Cyrib, Efr3a, Ndrg1, ENSMUSG00000091412, ENSMUSG00000093387, Chrac1, Ptk2, Gm49066, Slc45a4,
Ptp4a3, Arc, 4933427E11Rik, Jrk, Zfp41, Top1mt, Mafa, Zc3h3, Eef1d, Tigd5, Pycr3, Zfp623, Iqank1, Plec, Grina, Exosc4, Gpaa1, Cyc1, Hgh1, Mroh1, Hsf1, Bop1, Fbxl6, Slc52a2, Ppp1r16a,
Lrrc14, Recql4, Lrrc24, Arhgap39, Zfp7, Gm49527, Rpl8, Zfp647, Rbfox2, Foxred2, Ift27, Il2rb, Gm36738, Cdc42ep1, Sh3bp1, Gm49510, H1f0, Gm49544, Ankrd54, Eif3l, Micall1, Polr2f, 1700088E04Rik, Sox10, Pick1,
Gm49486, Tmem184b, Kcnj4, Cby1, Fam227a, Gm49520, Gtpbp1, Dnal4, Nptxr, Pdgfb, Syngr1, Mgat3, Atf4, Enthd1, Sack1f, Gm49512, Adsl, Sgsm3, Xpnpep3, St13, ENSMUSG00000091492, ENSMUSG00000080527, Zc3h7b, Tef, Aco2,
Phf5a, Pmm1, Xrcc6, Ccdc134, Srebf2, Shisa8, Naga, Gm20324, Tcf20, Gm29019, Rrp7a, Poldip3, Rnu12, Arfgap3, Bik, Ttll12, Scube1, Sult4a1, Rtl6, Nup50, Siral2, Fbln1, Atxn10, Pkdrej, Trmu,
Gm49548, Gramd4, Tbc1d22a, Creld2, Alg12, Pim3, Panx2, Tubgcp6, Plxnb2, Dennd6b, Ppp6r2, Kif21a, Slc2a13, Lrrk2, Gxylt1, Pus7l, Irak4, Scaf11, Slc38a1, Slc38a2, Amigo2, Rpap3, Rapgef3, Vdr, Tmem106c,
Col2a1, Pfkm, Asb8, Zfp641, Snora2b, Kansl2, Wnt10b, Wnt1, Kmt2d, Lmbr1l, Nckap5l, Bcdin3d, Racgap1, Asic1, Smarcd1, Cox14, Cers5, Lima1, Gm49494, Dip2b, Slc11a2, Gm5475, Letmd1, ENSMUSG00000097827, Csrnp2,
Tfcp2, Galnt6, Slc4a8, Acvrl1, Acvr1b, Tamalin, A330009N23Rik, Nr4a1, Atg101, Krt7, Gm671, Eif4b, Spryd3, Zfp740, Rarg, Slc61a1, Map3k12, Tarbp2, Hoxc12, D930007P13Rik, Pde1b, Trap1, Crebbp, ENSMUSG00000084304, Glis2,
Dnaja3, Cdip1, Ubald1, Mgrn1, Nudt16l1, Gm16861, Rogdi, Glyr1, Ubn1, Ppl, Nagpa, Eef2kmt, Gm41414, Mettl22, Carhsp1, Usp7, Nubp1, Clec16a, Socs1, Tnp2, Rmi2, ENSMUSG00000093897, ENSMUSG00000076258, Snx29, Gm15897,
Mrtfb, Bfar, Pphln1-ps1, A930007A09Rik, Rrn3, Ntan1, ENSMUSG00000099314, ENSMUSG00000089207, Nde1, Abcc1, Prkdc, Mcm4, Cebpd, Pkp2, Ccdc116, Ydjc, Hic2, Gm49573, Tmem191, Crkl, Smpd4, Ccdc74a, Klhl22, ENSMUSG00000116777, Dgcr2,
Gm20518, Ess2, Gsc2, Slc25a1, Dgcr6, Prodh, Zdhhc8, Comt, Txnrd2, Gp1bb, Septin5, Gm49601, Cldn5, 2510002D24Rik, Gm28539, Hira, Mrpl40, B3gnt5, Yeats2, Map6d1, ENSMUSG00000116913, Parl, Abcc5, Eif2b5, Dvl3,
Gm16618, Ece2, Eif4g1, Fam131a, Clcn2, Polr2h, Chrd, Magef1, Vps8, 2510009E07Rik, Tmem41a, Senp2, Igf2bp2, Dnajb11, Tbccd1, Eif4a2, St6gal1, BC106179, Rtp4, Bcl6, Gm37419, Gm31814, Lpp, P3h2, Il1rap,
Gmnc, Ccdc50, Mb21d2, Atp13a3, Tmem44, Xxylt1, Acap2, ENSMUSG00000116946, Dlg1, Pigz, Gm49731, Senp5, Pak2, Pigx, Cep19, Gm25848, Tnk2, Fyttd1, Lrch3, Iqcg, Rpl35a, Itgb5, Kalrn, Pdia5, Slc49a4,
Hspbap1, Iqcb1, Golgb1, Gm49599, Hcls1, Fbxo40, Polq, Rabl3, Gtf2e1, Ndufb4, Lrrc58, Gpr156, Gsk3b, Timmdc1, B4galt4, Tigit, Zdhhc23, Gramd1c, Usf3, Boc, Mir3081, Gtpbp8, Atg3, Slc35a5, Abhd10,
Plcxd2, Gm49771, Ift57, Cd47, Bbx, Cblb, Alcam, Nfkbiz, ENSMUSG00000102101, Trmt10c, Senp7, ENSMUSG00000116999, Tomm70a, Nit2, ENSMUSG00000097876, Filip1l, Cmss1, St3gal6, 1700022E09Rik, Arl6, 4930547E14Rik, Zfp654, Cggbp1, Rbm11, Gm30790,
Usp25, Cxadr, Btg3, Gm49604, Mir155, Gabpa, Atp5pf, App, Hemk2, Rwdd2b, Bach1, Tiam1, Gm49704, Scaf4, Mis18a, Urb1, Eva1c, Cfap298, ENSMUSG00000116607, Paxbp1, 4931406G06Rik, Ifnar2, Il10rb, Ifnar1, Ifngr2,
Tmem50b, ENSMUSG00000087190, Mrps6, Slc5a3, Gm49711, Clic6, Gm49723, Setd4, Cbr3, Chaf1b, Hlcs, Ripply3, Vps26c, ENSMUSG00000116822, Psmg1, Brwd1, ENSMUSG00000117289, Get1, Lca5l, Zbtb21, ENSMUSG00000116838, Tiam2, Arid1b, Zdhhc14, Synj2,
Serac1, Gtf2h5, Dynlt1f, Rsph3b, Gm49719, Fndc1, Rsph3a, Gm1604a, Mpc1, Sft2d1, 4930506C21Rik, Gm49987, Prr18, Pde10a, Qki, Prkn, Pacrg, Gm24794, Map3k4, 4732491K20Rik, Slc22a3, Igf2r, ENSMUSG00000089525, Mrpl18, Tcp1,
Acat2, Sod2, ENSMUSG00000085705, Afdn, Tcte2, Gm49936, Phf10, Pdcd2, Rgmb, Riok2, Gm53028, Lnpep, Ppp2r1a, Gm49761, Zfp948, ENSMUSG00000117013, Zfp943, Zfp942, Zfp945, 6330415G19Rik, Zfp213, Gm53023, Flywch1, Gm16275, Flywch2,
Elob, Amdhd2, Tedc2, Ccnf, Rnps1, D330041H03Rik, Eci1, Caskin1, Traf7, Snord60, Rab26os, Rab26, ENSMUSG00000117423, Tsc2, Nthl1, Syngr3, Hs3st6, Meiob, Mrps34, Eme2, Nme3, Mapk8ip3, Clcn7, Uqcc4, Tsr3,
Gnptg, Ube2i, Cacna1h, Sox8, Cerox1, Lmf1, Antkmt, Metrn, Gm50367, Fbxl16, Rhot2, Mettl26, Rab40c, Gm16278, Pigq, Prr35, D630044L22Rik, Capn15, 1700022N22Rik, Rab11fip3, Arhgdig, Fam234a, Luc7l, Neurl1b, ENSMUSG00000118107,
Dusp1, Crebrf, Zbtb9, Gm50253, Itpr3, Grm4, Smim29, ENSMUSG00000116884, ENSMUSG00000087387, Gm49804, Taf11, Gm49801, Tcp11, Gm50238, Scube3, Zfp523, ENSMUSG00000117171, ENSMUSG00000002250, Fance, Rpl10a, Gm49889, ENSMUSG00000066170, ENSMUSG00000097714, Srpk1, Mapk14,
Kctd20, ENSMUSG00000117080, Stk38, Cpne5, Ppil1, Gm50068, BC004004, Mtch1, Pim1, Rnf8, ENSMUSG00000098374, ENSMUSG00000117376, Cmtr1, Zfand3, Gm50019, Gm50244, Glp1r, Abcg1, Tff1, Slc37a1, ENSMUSG00000118295, Pde9a, Gm50455, Cbs, U2af1,
Rrp1b, Ephx3, Gm26549, Akap8, Wiz, ENSMUSG00000084600, Zfp871, ENSMUSG00000091968, Zfp799, Zfp870, Zfp81, Zfp101, Adamts10, Zfp414, Hnrnpm, Marchf2, Angptl4, Kifc1, Daxx, BC051226, Tapbp, Gm19412, H2-K2, H2-K1, Ring1,
Mir219a-1, Gm26940, Mir219c, Hsd17b8, Brd2, Gm50336, Tap2, Gm20496, Tsbp1, ENSMUSG00000082103, Lsm2, ENSMUSG00000073415, Vars1, Ddah2, Abhd16a, Csnk2b, Gpank1, D17H6S53E, Gm20522, Bag6, Prrc2a, Gm17705, Atp6v1g2, Nfkbil1, Ddx39b,
Gm22589, H2-Q2, H2-Q4, ENSMUSG00000079505, H2-Q7, H2-Q10, Mdc1, Ppp1r18, 2310061I04Rik, Gm16279, Atat1, Mrps18b, Ppp1r10, Gnl1, Prr3, H2-T13, 2410017I17Rik, H2-T7, ENSMUSG00000092289, Or2i1, Tnfrsf21, Enpp4, Runx2, Cdc5l, B230354K17Rik,
Aars2, Slc35b2, Slc29a1, Mrpl14, Tmem63b, Vegfa, Polh, Xpo5, Polr1c, Yipf3, Dlk2, Dnph1, Cul9, Mrpl2, Klc4, Cul7, Pex6, Cnpy3, Tbcc, Ubr2, Trerf1, AI661453, Cimip3, Taf8, Gm20517,
Bysl, Med20, Tomm6, Frs3, Gm21981, Foxp4, Nfya, Oard1, Lrfn2, Rftn1, Dazl, Plcl2, ENSMUSG00000103753, Rab5a, Shd, Mpnd, Ubxn6, Hdgfl2, Sema6b, Tnfaip8l1, Mydgf, Dpp9, Plin3, Uhrf1, Znrf4,
Safb2, Safb, Lonp1, Ranbp3, Ndufa11, Nrtn, Mllt1, Alkbh7, Slc25a23, Tnfsf14, Gpr108, Trip10, Fer, A930002H24Rik, Pja2, Gm17133, Vapa, Rab31, Ppp4r1, Ralbp1, ENSMUSG00000117335, Twsg1, Washc1, Mtcl1, Rab12,
Zbtb14, Akain1, ENSMUSG00000096988, Myl12b, Gm49916, Smchd1, Ndc80, Mettl4-ps1, Spdya, Spdyaos, Lbh, Lclat1, Galnt14, Ehd3, Dpy30, Birc6, Ltbp1, Crim1, ENSMUSG00000117648, Strn, Heatr5b, Gpatch11, Eif2ak2, Cebpzos, Prkd3,
Cdc42ep3, Gm17315, Hnrnpll, Srsf7, Ttc39d, Dhx57, Morn2, Arhgef33, Gm10190, Sos1, Map4k3, ENSMUSG00000054957, Pkdcc, Eml4, Kcng3, ENSMUSG00000117393, Zfp36l2, ENSMUSG00000096415, Thada, Lrpprc, Ppm1b, 1110020A21Rik, Prepl, Camkmt, Prkce,
Epas1, Ttc7, 4833418N02Rik, Calm2, Epcam, Msh6, Foxn2, Ppp1r21, Mettl4, 2700099C18Rik, Gm6225, Jcad, Svil, ENSMUSG00000063087, Gm34804, Kif5b, ENSMUSG00000117519, Mir1893, Gm28529, Gm18763, Wac, ENSMUSG00000117505, Esco1, Snrpd1, Riok3,
Lama3, Ttc39c, Gm50063, Osbpl1a, Kctd1, Rnf125, ENSMUSG00000086287, Mir6360, Rprd1a, Slc39a6, Elp2, Tpgs2, AW554918, Polr2d, Gm26533, Wdr33, Sft2d3, Bin1, ENSMUSG00000097413, Camk4, ENSMUSG00000097710, Epb41l4aos, Gm23639, Epb41l4a, Reep5,
Fam53c, Ctnna1, Sil1, Gm50149, Matr3, Prob1, Spata24, Gm50318, Cxxc5, Cystm1, Hbegf, Ankhd1, ENSMUSG00000103081, Hdac3, Rell2, Pcdh1, Dele1, 1700086O06Rik, Nr3c1, Yipf5, Tcerg1, Ythdc2, Pggt1b, Ccdc112, Ap3s1,
Atg12, Dmxl1, ENSMUSG00000086600, Srfbp1, Lox, Gm41724, Snx2, Prdm6, Csnk1g3, Prrc1, ENSMUSG00000086607, Fbn2, Isoc1, Chsy3, Hmgxb3, Slc26a2, Mir378a, Ppargc1b, Csnk1a1, Pcyox1l, Ablim3, Fbxo38, Spink10, Fech, Atp8b1,
Malt1, Sec11c, Rax, Lman1, Pmaip1, Gnal, Impa2, Tubb6, Afg3l2, Prelid3a, Spire1, Psmg2, Cep76, Ptpn2, Seh1l, Gm26910, Cep192, 4930549G23Rik, Ldlrad4, Rnmt, Mims1, 4930503L19Rik, Stard6, Poli, Mex3c,
Smad4, Me2, Ska1, Mbd1, Acaa2, ENSMUSG00000088689, Gm23119, BC031181, Gm50313, Dym, 2010010A06Rik, Ctif, Zbtb7c, Smad2, St8sia5, ENSMUSG00000073532, Haus1, Atp5f1a, Pstpip2, Epg5, 4931439C15Rik, Setbp1, Rbfa, Slc66a2, ENSMUSG00000097593,
Nfatc1, Atp9b, Sall3, Mbp, Rpl21-ps8, Gm50347, Tshz1, Ptgr3, Timm21, Fbxo15, Socs6, Dok6, Tmx3, Cpt1a, Ppp6r3, Lrp5, 1810055G02Rik, Gm36608, Kmt5b, ENSMUSG00000024869, Gm16312, Nudt8, 4833408A19Rik, Ndufv1, Cdk2ap2
